Organism: Caenorhabditis elegans
Source: WormEnrichr library Coexpression Predicted GO Biological Process 2018
Set type: genes predicted for the term from their co-expression with genes already linked to it

Genes (11):
- hst-6 (Heparan-sulfate 6-O-sulfotransferase)
- C49H3.4 (Sm domain-containing protein)
- atg-13 (Autophagy-related protein 13 homolog)
- sorf-1 (Suppressor of organelle fusion 1)
- blos-4 (Biogenesis of lysosome-related organelles complex 1 subunit 4)
- cfap-20 (Cilia- and flagella-associated protein 20)
- mdt-20 (Mediator of RNA polymerase II transcription subunit 20)
- mvb-12 (Multivesicular body subunit 12A)
- mif-3 (MIF-like protein mif-3)
- blos-2 (Biogenesis of lysosome-related organelles complex 1 subunit 2)
- cic-1 (Cyclin-C)

Gene list: establishment of protein localization to vacuole (GO:0072666)
